Gene set: Adipose-L2-hMes1
Species: Homo sapiens
Database: Enrichr library Azimuth 2023
Set type: marker genes of a cell type
Resource: https://azimuth.hubmapconsortium.org/

Genes (9):
- AC005699.1
- AC103876.1
- GYPA (glycophorin A (MNS blood group))
- KCTD8 (potassium channel tetramerization domain containing 8)
- LINC02360 (long independently transcribed non-coding RNA 2360)
- LSAMP (limbic system associated membrane protein)
- PKHD1L1 (PKHD1 like 1)
- PTPRQ (protein tyrosine phosphatase receptor type Q)
- THSD4 (thrombospondin type 1 domain containing 4)
